Organism: Xenopus tropicalis
Source: Gene Ontology annotations
Aspect: biological process
Evidence codes: IBA biological aspect of ancestor; IEA electronic annotation

Genes annotated directly (3):
- ampd3 (adenosine monophosphate deaminase 3): acts upstream of or within, IEA | involved in, IBA
- ampd1 (adenosine monophosphate deaminase 1): acts upstream of or within, IEA | involved in, IBA
- ampd2 (adenosine monophosphate deaminase 2): acts upstream of or within, IEA | involved in, IBA

Further genes annotated to more specific terms (10):
ppat, LOC100485140, paics.2, atic, hprt1, gart, adsl, pfas, LOC116408752, paics

GO term: IMP biosynthetic process
The chemical reactions and pathways resulting in the formation of IMP, inosine monophosphate.
Identifier: GO:0006188
Synonyms: IMP anabolism; IMP biosynthesis; IMP formation; IMP synthesis
Parent terms: is a purine ribonucleotide biosynthetic process; is a purine ribonucleoside monophosphate biosynthetic process; is a IMP metabolic process
Child terms with annotated genes: 'de novo' IMP biosynthetic process (9); IMP salvage (4)
